Set: RNA polymerase II repressing transcription factor binding (GO:0001103)
Species: Caenorhabditis elegans
Database: WormEnrichr library Coexpression Predicted GO Molecular Function 2018
Set type: genes predicted for the term from their co-expression with genes already linked to it

Genes (62):
ceh-27, rpb-2, sel-12, let-19, zipt-3, gadr-3, pri-1, egl-27, scc-3, lsy-12, pign-1, zen-4, teg-4, mys-4, sex-1, hda-3, tlf-1, nsy-1, gldi-4, cyk-4, nrde-3, rbg-2, dsh-1, ceh-20, hasp-1,
cdt-1, pbrm-1, let-418, div-1, dpy-27, pigo-1, tlk-1, dcn-1, dhhc-9, swsn-2.2, ztf-11, wrm-1, let-526, hmp-1, him-1, epc-1, sftb-1, rcq-5, cdc-14, cbp-1, cfz-2, atf-6, wnk-1, pkc-3, dcap-2,
cyd-1, ekl-4, dct-1, R05D3.8, panl-3, dpff-1, peli-1, lex-1, mep-1, cpf-2, moc-3, pafo-1
